Gene class: Cell line expression cluster 49: HMC-1 - Innate immune response
Species: Homo sapiens
Database: Human Protein Atlas

Genes (136):
- ABCC4 (ATP binding cassette subfamily C member 4 (PEL blood group))
- ADAMTS7 (ADAM metallopeptidase with thrombospondin type 1 motif 7)
- ADCY7 (adenylate cyclase 7)
- ADGRE3 (adhesion G protein-coupled receptor E3)
- ADORA2B (adenosine A2b receptor)
- ADORA3 (adenosine A3 receptor)
- AHRR (aryl hydrocarbon receptor repressor)
- ALS2 (alsin Rho guanine nucleotide exchange factor ALS2)
- APOBR (apolipoprotein B receptor)
- ARHGAP18 (Rho GTPase activating protein 18)
- ARHGEF6 (Rac/Cdc42 guanine nucleotide exchange factor 6)
- ARL15 (ARF like GTPase 15)
- ATP6V0A2 (ATPase H+ transporting V0 subunit a2)
- BIN2 (bridging integrator 2)
- BMP2K (BMP2 inducible kinase)
- BTK (Bruton tyrosine kinase)
- C3AR1 (complement C3a receptor 1)
- C3orf80 (chromosome 3 open reading frame 80)
- CAMK1 (calcium/calmodulin dependent protein kinase I)
- CCL2 (C-C motif chemokine ligand 2)
- CCNA1 (cyclin A1)
- CD101 (CD101 molecule)
- CD84 (CD84 molecule)
- CDK15 (cyclin dependent kinase 15)
- CELF2 (CUGBP Elav-like family member 2)
- CGB1 (chorionic gonadotropin subunit beta 1)
- CHRM5 (cholinergic receptor muscarinic 5)
- CHRNE (cholinergic receptor nicotinic epsilon subunit)
- CIB3 (calcium and integrin binding family member 3)
- CLC (Charcot-Leyden crystal galectin)
- CPPED1 (calcineurin like phosphoesterase domain containing 1)
- CSF2RB (colony stimulating factor 2 receptor subunit beta)
- CT45A9 (cancer/testis antigen family 45 member A9)
- CTSS (cathepsin S)
- CTTNBP2 (cortactin binding protein 2)
- CXCR1 (C-X-C motif chemokine receptor 1)
- DIAPH1 (diaphanous related formin 1)
- DNAH8 (dynein axonemal heavy chain 8)
- DOCK11 (dedicator of cytokinesis 11)
- EEF2K (eukaryotic elongation factor 2 kinase)
- ENSG00000254979
- ENSG00000268790
- FHAD1 (forkhead associated phosphopeptide binding domain 1)
- FLT1 (fms related receptor tyrosine kinase 1)
- GAGE12B (G antigen 12B)
- GCSAML (germinal center associated signaling and motility like)
- GDF11 (growth differentiation factor 11)
- GFOD1 (Gfo/Idh/MocA-like oxidoreductase domain containing 1)
- GLO1 (glyoxalase I)
- GMPR (guanosine monophosphate reductase)
- GP1BB (glycoprotein Ib platelet subunit beta)
- GPR141 (G protein-coupled receptor 141)
- HDC (histidine decarboxylase)
- HYAL3 (hyaluronidase 3)
- IGFBP2 (insulin like growth factor binding protein 2)
- IL3 (interleukin 3)
- IL33R (interleukin 33 receptor)
- IQGAP2 (IQ motif containing GTPase activating protein 2)
- IRGM (immunity related GTPase M)
- ITGAL (integrin subunit alpha L)
- ITGAX (integrin subunit alpha X)
- KIT (KIT proto-oncogene, receptor tyrosine kinase)
- KLHDC7B (kelch domain containing 7B)
- KRT79 (keratin 79)
- LAPTM5 (lysosomal protein transmembrane 5)
- LCP2 (lymphocyte cytosolic protein 2)
- LIMS1 (LIM zinc finger domain containing 1)
- LIN54 (lin-54 DREAM MuvB core complex component)
- LPAR2 (lysophosphatidic acid receptor 2)
- LPCAT2 (lysophosphatidylcholine acyltransferase 2)
- LTC4S (leukotriene C4 synthase)
- MAS1 (MAS1 proto-oncogene, G protein-coupled receptor)
- MAX (MYC associated transcriptional regulator X)
- MMP25 (matrix metallopeptidase 25)
- MPV17L (MPV17 mitochondrial inner membrane protein like)
- NAGA (alpha-N-acetylgalactosaminidase)
- NCF4 (neutrophil cytosolic factor 4)
- NDST2 (N-deacetylase and N-sulfotransferase 2)
- NLK (nemo like kinase)
- NPIPA6 (nuclear pore complex interacting protein family, member A6)
- NPIPA7 (nuclear pore complex interacting protein family member A7)
- NPIPA8 (nuclear pore complex interacting protein family member A8)
- NTRK1 (neurotrophic receptor tyrosine kinase 1)
- NUTM2A (NUT family member 2A)
- OLIG2 (oligodendrocyte transcription factor 2)
- OR14L1 (olfactory receptor family 14 subfamily L member 1)
- P2RY14 (purinergic receptor P2Y14)
- PAFAH2 (platelet activating factor acetylhydrolase 2)
- PEAK3 (PEAK family member 3)
- PGA3 (pepsinogen A3)
- PGA4 (pepsinogen A4)
- PIK3CB (phosphatidylinositol-4,5-bisphosphate 3-kinase catalytic subunit beta)
- PIK3R6 (phosphoinositide-3-kinase regulatory subunit 6)
- PNPLA7 (patatin like domain 7, lysophospholipase)
- PRG2 (proteoglycan 2, pro eosinophil major basic protein)
- PRG3 (proteoglycan 3, pro eosinophil major basic protein 2)
- PRKX (protein kinase cAMP-dependent X-linked catalytic subunit)
- PTAFR (platelet activating factor receptor)
- PTGS1 (prostaglandin-endoperoxide synthase 1)
- PTPN7 (protein tyrosine phosphatase non-receptor type 7)
- RAC2 (Rac family small GTPase 2)
- RFLNB (refilin B)
- RGS10 (regulator of G protein signaling 10)
- RHEX (regulator of hemoglobinization and erythroid cell expansion)
- RHOG (ras homolog family member G)
- RIN3 (Ras and Rab interactor 3)
- RNF125 (ring finger protein 125)
- RNF130 (ring finger protein 130)
- RNF144A (ring finger protein 144A)
- RRN3 (RNA polymerase I transcription factor RRN3)
- SIGLEC12 (sialic acid binding Ig like lectin 12)
- SIGLEC14 (sialic acid binding Ig like lectin 14)
- SIGLEC5 (sialic acid binding Ig like lectin 5)
- SIGLEC6 (sialic acid binding Ig like lectin 6)
- SIGLEC8 (sialic acid binding Ig like lectin 8)
- SLC18A2 (solute carrier family 18 member A2)
- SLC25A41 (solute carrier family 25 member 41)
- SLC28A3 (solute carrier family 28 member 3)
- SLC45A3 (solute carrier family 45 member 3)
- SNX20 (sorting nexin 20)
- SOS1 (SOS Ras/Rac guanine nucleotide exchange factor 1)
- ST8SIA6 (ST8 alpha-N-acetyl-neuraminide alpha-2,8-sialyltransferase 6)
- SYCP2L (synaptonemal complex protein 2 like)
- SYTL4 (synaptotagmin like 4)
- TCF15 (transcription factor 15)
- TESPA1 (thymocyte expressed, positive selection associated 1)
- TIMM8A (translocase of inner mitochondrial membrane 8A)
- TMEM164 (transmembrane protein 164)
- TP53RK (TP53 regulating kinase)
- TPSAB1 (tryptase alpha/beta 1)
- TPSB2 (tryptase beta 2)
- TPSD1 (tryptase delta 1)
- TRIM24 (tripartite motif containing 24)
- TYROBP (transmembrane immune signaling adaptor TYROBP)
- ZNF648 (zinc finger protein 648)
- ZNRF1 (zinc and ring finger 1)
